Relations of Homo sapiens F2RL3 in curated interaction databases, through Pathway Commons

F2RL3 interacts with CSNK2A1 (BioGRID) [PMID 36736316]; CSNK2A2 (BioGRID) [PMID 36736316]; CSNK2A3 (BioGRID) [PMID 36736316]; F2 (HPRD) [PMID 12732212]; F2RL2 (HPRD) [PMID 10766244]; FZR1 (BioGRID) [PMID 33306668]; VIRMA (BioGRID) [PMID 29507755].